Organism: Homo sapiens
Source: Alliance of Genome Resources disease annotations
Evidence codes: IAGP association of genotype and phenotype

Associated genes (1):
- POLR3F (RNA polymerase III subunit F): implicated, IAGP

Disease: immunodeficiency 101
A primary immunodeficiency disease that is characterized by reactivation of varicella zoster virus (VZV) infection in adulthood after primary childhood infection with VZV and that has material basis in heterozygous mutation in the POLR3F gene on chromosome 20p11.
Identifier: DOID:0061071
Synonyms: IMD101; immunodeficiency 101 varicella zoster virus-specific
Parent terms: is a autosomal dominant disease; is a primary immunodeficiency disease
